GO term: ribonucleotide excision repair
Species: Pseudomonas aeruginosa PAO1
Database: Gene Ontology annotations
Description: The pathway by which a ribonucleotide is removed from DNA and replaced by a deoxyribonucleotide. The ribonucleotide is incised by RNase H2, and further excised by an endonuclease. The resulting 1 nt gap is then repaired by DNA polymerase and DNA ligase.
Identifier: GO:1990516
Parent terms: is a mismatch repair involved in maintenance of fidelity involved in DNA-dependent DNA replication
Aspect: biological process
Evidence codes: IBA biological aspect of ancestor

Genes annotated directly (1):
- rnhB (ribonuclease HII): involved in, IBA
